# 19306436-TableS2a

Organism: Homo sapiens
Source: Harmonizome dataset GeneSigDB Published Gene Signatures
Set type: PubMedID
Association: gene-PubMedID associations by PubMedID of publication reporting gene signature
Measurement: association by data aggregation

Genes (314):
P3H4, ASAH1, OGFRL1, STIL, MRE11, COL4A2, COL5A1, CLEC11A, CKAP5, COL11A1, FJX1, SPP1, CD44, NOTCH3, UBFD1, SHISA2, NOP56, IKBIP, TNFAIP6, TNFSF11, ITGB1, CDK2AP1, TOP2A, RAB31, CEP170P1,
MMP11, MAGEA3, NUF2, SOD2, ETV4, RAB29, THY1, USP31, KDR, SPC25, CENPL, IL13RA2, CPNE1, LAMA5, POFUT4, CSE1L, LUM, CETN2, OSGIN2, KLHL23, TGIF2, CTSB, UTP18, RCN2, TAFA5,
CTHRC1, CENPQ, TTI1, CENPF, CHN1, UBE2W, RAE1, NUAK1, FADS1, CLDN1, LAPTM4B, DRAM1, MTHFD1L, INHBA, WWTR1, COL12A1, FAP, ANOS1, TAF1B, LIMS1, SELE, SEPTIN11, CRISPLD1, COL5A2, LRP8,
KIF4A, OXTR, RFC4, PXDN, SLC43A3, PODXL, PTPRG, ATP6AP2, ANLN, ABI2, ZEB1, PRRX1, MATN3, CFB, PRC1, MMP7, CTSC, HS2ST1, EDNRA, TPX2, NTM, ANKLE2, CKLF-CMTM1, SIX4, SPON2,
NID2, GUCY1A1, LTBP2, P3H1, ATP6V1C1, NUP43, ACTN1, AGO2, SLC39A10, OSMR, VASH1, RAI14, PLA2G7, SDS, IPO9, IFT52, THBS4, KIF14, HOMER1, GPNMB, HECW2, COL3A1, MCM2, CALU, CDC25B,
PDPN, DLG5, GJC1, ENC1, ASAP1, INCENP, CEBPB, IGSF6, FCGR1A, PLSCR1, IGFBP3, ADAMTS2, PRR5L, CD47, ANXA9, COL7A1, PLXDC1, KIAA1755, HOXB3, TGFBI, TRIO, F2R, BGN, CHEK1, MOXD1,
UTP25, DNMT3B, ULBP2, NOTCH1, GPX8, DPY19L4, SSH1, COL6A3, TGM2, COL8A1, TMEM158, URI1, COL4A1, THBS2, TIMP1, CENPI, TREM2, JAG2, PPFIA1, PCDH17, MFAP2, ADAMTS9, FANCI, SULF2, FZD2,
DSCC1, HMCN1, MEMO1, UBE2D1, ADAMTS6, KIRREL1, CIP2A, GGH, ISLR, FSTL1, CXCL8, OLR1, NPL, ANTXR1, ATP11A, KCTD20, DDX27, PKDCC, WDHD1, NNMT, CEMIP, MMP3, COL10A1, PMEPA1, FMNL2,
MDC1, SPSB1, CST2, ADGRF5, SRPX2, DACT1, PFN2, PLXNA1, LEF1, RARRES1, IGFBP7, APMAP, NUDCD1, COL18A1, WNT5A, TPD52L2, MCM10, TRIP13, SLC38A6, GLA, MSANTD3, CALD1, CCN4, CBX1, ECT2,
TMEM185B, LPCAT1, IDS, CTSL, FN1, YEATS2, ITGBL1, PLXDC2, GRN, AJUBA, CSGALNACT2, PABPC1L, RUNX1, MORC2, PACC1, FARP1, VGLL1, RIPK2, PUS7, SULF1, RAB23, TGFB2, NUP155, IGF2BP3, SFRP4,
CELF1, HEATR1, BPNT2, ADAM12, TDO2, HOXC6, RSRC1, DIO2, RECQL, DTL, HIF1A, SNX10, MAP3K4, ASPN, SART3, PDLIM7, NOX4, PLK2, HS3ST3A1, NT5DC2, UTP20, CKAP2L, CXCL6, ZNF281, E2F3,
LY6E, MFHAS1, ESM1, RRAGD, SPARC, FNDC3B, CDH11, F2RL2, STK3, TEAD4, APOC1, COL1A1, SOX12, ATAD2, PLAU, HOXC10, CST4, SACK1D, SERPINH1, UBE2C, TRIB3, COL1A2, LOXL2, FNDC1, CHI3L1,
SNAPC1, CXCL1, NEMP1, CCR1, ROBO1, VCAN, SMC4, ZGRF1, TMEM237, SPOCK1, POGLUT2, PFDN4, SLCO3A1, MYO1B

Study: PMID:19306436
Link: http://genesigdb.org/genesigdb/signaturedetail.jsp?signatureId=19306436-TableS2a
